Organism: Homo sapiens
Source: miEAA, NPInter mature

microRNAs (168):
hsa-miR-138-2-3p, hsa-miR-92b-3p, hsa-miR-423-5p, hsa-miR-185-3p, hsa-miR-15a-3p, hsa-miR-154-3p, hsa-miR-20b-3p, hsa-miR-558, hsa-miR-103a-2-5p, hsa-miR-339-3p, hsa-miR-106b-3p, hsa-miR-4500, hsa-miR-376b-3p, hsa-miR-212-5p, hsa-miR-1229-3p, hsa-miR-130b-3p, hsa-miR-4306, hsa-miR-4272, hsa-miR-29a-5p, hsa-miR-130a-3p, hsa-miR-371a-3p, hsa-miR-205-3p, hsa-miR-149-3p, hsa-miR-4735-5p, hsa-miR-488-3p,
hsa-miR-16-1-3p, hsa-miR-18b-5p, hsa-miR-519d-3p, hsa-miR-544b, hsa-miR-526b-3p, hsa-miR-365a-3p, hsa-miR-1197, hsa-miR-665, hsa-miR-299-3p, hsa-miR-576-3p, hsa-miR-338-3p, hsa-miR-520c-3p, hsa-miR-608, hsa-miR-4458, hsa-miR-212-3p, hsa-miR-520g-3p, hsa-miR-196b-3p, hsa-miR-146b-3p, hsa-miR-17-3p, hsa-miR-570-3p, hsa-miR-30b-3p, hsa-miR-18a-3p, hsa-miR-581, hsa-miR-92a-1-5p, hsa-miR-1182,
hsa-miR-485-3p, hsa-miR-655-3p, hsa-miR-513b-5p, hsa-miR-302a-3p, hsa-miR-3529-5p, hsa-miR-140-3p, hsa-miR-520d-5p, hsa-miR-93-3p, hsa-miR-155-3p, hsa-miR-708-3p, hsa-miR-372-3p, hsa-miR-519a-3p, hsa-miR-449c-3p, hsa-miR-520a-5p, hsa-miR-3163, hsa-miR-877-3p, hsa-miR-370-3p, hsa-miR-3180-3p, hsa-miR-373-3p, hsa-miR-101-3p, hsa-miR-3175, hsa-miR-668-3p, hsa-miR-142-3p, hsa-miR-302d-3p, hsa-miR-3139,
hsa-miR-520h, hsa-miR-342-3p, hsa-miR-144-3p, hsa-miR-302b-3p, hsa-miR-376c-3p, hsa-miR-106a-3p, hsa-miR-505-3p, hsa-miR-301b-3p, hsa-miR-301a-3p, hsa-miR-503-3p, hsa-miR-365b-3p, hsa-miR-506-3p, hsa-miR-519b-3p, hsa-miR-1178-3p, hsa-miR-132-3p, hsa-miR-1255b-5p, hsa-miR-199b-5p, hsa-miR-200a-5p, hsa-miR-873-5p, hsa-miR-382-5p, hsa-miR-7-2-3p, hsa-miR-22-3p, hsa-miR-520f-3p, hsa-miR-204-3p, hsa-miR-491-3p,
hsa-miR-582-3p, hsa-miR-765, hsa-miR-3188, hsa-miR-3150a-3p, hsa-miR-4283, hsa-miR-578, hsa-miR-567, hsa-miR-335-3p, hsa-miR-379-3p, hsa-miR-520b-3p, hsa-miR-384, hsa-miR-4295, hsa-miR-3169, hsa-miR-3184-3p, hsa-miR-25-3p, hsa-miR-1248, hsa-miR-15b-5p, hsa-miR-3153, hsa-miR-29b-2-5p, hsa-miR-454-3p, hsa-miR-198, hsa-miR-519c-3p, hsa-miR-654-3p, hsa-miR-141-3p, hsa-miR-520e-3p,
hsa-miR-6893-3p, hsa-miR-493-5p, hsa-miR-4289, hsa-miR-3167, hsa-miR-208b-3p, hsa-miR-939-5p, hsa-miR-7-1-3p, hsa-miR-152-3p, hsa-miR-20a-3p, hsa-miR-28-3p, hsa-miR-497-3p, hsa-miR-345-5p, hsa-miR-363-5p, hsa-miR-339-5p, hsa-miR-1255a, hsa-miR-195-3p, hsa-miR-224-5p, hsa-miR-561-3p, hsa-miR-487a-3p, hsa-miR-1972, hsa-miR-3126-3p, hsa-miR-1224-3p, hsa-miR-892c-3p, hsa-miR-1298-5p, hsa-miR-186-3p,
hsa-miR-129-5p, hsa-miR-6884-5p, hsa-miR-3125, hsa-miR-363-3p, hsa-miR-874-3p, hsa-miR-208a-3p, hsa-miR-199a-5p, hsa-miR-98-5p, hsa-miR-424-5p, hsa-miR-3121-3p, hsa-miR-493-3p, hsa-miR-602, hsa-miR-367-3p, hsa-miR-205-5p, hsa-miR-3196, hsa-miR-376a-3p, hsa-miR-302e, hsa-miR-3666

microRNA set: CDKN1A
